Organism: Homo sapiens
Source: DisGeNET, curated associations
Class: Neoplastic Process

Associated genes (7):
- EZH2 (enhancer of zeste 2 polycomb repressive complex 2 subunit): score 0.40; CGI; 0 papers
- PIK3CA (phosphatidylinositol-4,5-bisphosphate 3-kinase catalytic subunit alpha): score 0.40; CGI; 0 papers
- PTPN11 (protein tyrosine phosphatase non-receptor type 11): score 0.40; GENOMICS_ENGLAND; 1 papers
- PTEN (phosphatase and tensin homolog): score 0.37; CGI; 0 papers
- MEN1 (menin 1): score 0.31; CGI; 0 papers
- RAC1 (Rac family small GTPase 1): score 0.31; CGI; 0 papers
- NOTCH2 (notch receptor 2): score 0.30; CGI; 0 papers

Disease: Solid Neoplasm
UMLS: C0280100
